# NFIL3 (nuclear factor, interleukin 3 regulated)

Organism: Homo sapiens
Source: ChEA3 tissue library, osteoblast
Content: genes co-expressed with the factor in samples of this tissue

Co-expressed genes (300):
A4GALT TSHZ1 PTGR3 PARM1 KLF11 ERMP1 SNX33 ID2 RP11-903H12.5 PGRMC1 SIRPA ADAMTS1 CD81 SERPING1 ANG WNT11 RNASE4 SLC9A9 MAP3K8 TMEM100 GRIA1 KLHL29 RECK TSKU PRDM1
SGCE ADAMTSL4 TOB2 KLF4 KAT6B BTG1 MRGPRF ZFP36 SLC9A8 DIPK2A CFD DUSP1 SMARCA2 SMPDL3A CAT CLU C1R OPRL1 DPT ZFP36L2 ZBTB4 KDM6B WNT2 CNPY4 TTTY25P
CTDSP2 NBL1 TNFAIP3 SFTPD MAML3 ADAM33 METRNL PLIN2 RARRES1 GNRH1 UBE3B GGT1 UNKL SLC12A7 ZFP36L1 GAA RBMS1P1 SLC45A1 APPL2 BCL6 NFIA HCG4P3 SPNS2 FGFR1 ADRA1B
C1S SLC27A3 MASP1 ADH1A CLDN7 ZCCHC2 OSR1 ATP8B2 ELL2 FAM20C CIC IL6R PAM ADGRD1 FBLN1 PIK3R1 ABL1 ALX3 COL16A1 CMYA5 POM121L9P GDPD5 RGCC CTSF FBLN2
PTK2B ZDHHC9 METTL25B PBX1 IRAK3 ITPR1 MKRN1 NPR2 BCL9L ADM ELF1 STOM PTGS1 KLF3 BDKRB2 NYAP1 B4GALT1 RP11-84H6.1 RAB40A RALGDS ZFTA BRINP2 BOC PDK4 SEMA4B
TSKS LAMB2 CNOT12 ACE NDN CRLF1 RSPO1 MMP19 EDNRB HSD11B1 SLCO3A1 FAM13A TNFSF12 C10orf105 FAM107A FOXF2 GGTLC4P POM121L3P OSR2 HS3ST3B1 ADH1B CBX6 IGFBP4 SOD3 AC114755.3
LPCAT1 ABCB6 LMO4 RUNX1 BHLHE22 OS9 ZNF519P3 CYP7B1 ITPKC IL1R1 SLC35E2B DENND3 KRT18P4 CSDC2 ADCY3 CBX7 GGTLC2 RASL11A WEE1 TMEM114 ASCL2 VASN PTPRA PTPRU KRTAP10-9
ZBTB7B FAIM2 CAPN3 LRRK2 EPHB6 RAB20 POU2AF3 EFCAB14 PGAP3 DUX4L45 KRT8P20 MTCO3P10 MTCYBP5 OR4G2P OR4Q1P OR5H15 OR5L1 OR8B4 LHFPL7 TMEM35B GFOD3P PERP ZCCHC24 RASL11B SYPL2
CYP19A1 FNDC3A RIPOR3 AKAP3 CFAP126 BCL3 GRAMD4 CBLN3 NID1 CD248 VN1R6P TMEM200B RASSF8 SH3D19 GRK5 ALDH1A1 ZBTB16 KCNQ3 HSPA1L IRS2 KLF10 MBL3P THNSL2 B3GNT8 CHRDL1
NUMBL FAM167B DNAJB2 SECTM1 RNF24 ASTN1 EIF4A2P3 BIN2P1 VPS39 KLF13 PER1 GALNT15 PDGFRA APCDD1 TNFSF13B CTDSP1 MTCO1P47 RPS15AP32 CRABP1 PRELP DIO3 GLDN RASL12 PLEKHA6 REXO1L2P
XG TLE1 CEBPD TBKBP1 KRT38 HLA-J ACVRL1 OR6N1 C1RL ZNF395 P2RY11 OR7D4 MTMR9LP H6PD SPATA31B1P ANPEP TSPY3 POGLUT3 AC093162.5 SLC38A4 CDC20P1 SLC2A10 AL022344.2 HSD3B7 ADSS1
TAS2R41 SIM1 CACNB2 DUX4L16 PDZRN3 FOXO3 ELANE CD7 OR1Q1 SMAD9 KCNIP2 SLC40A1 DKK1 MAP2K5 OR4C46 GRIA3 HEXIM1 ARHGAP20 NYNRIN MOSMO CPXM2 NAXD PRRT1 CST8 MOB3C
